gga-miR-1784-5p
Gallus gallus, miRDB v6.0

Method: targets predicted by MirTarget, scored from 50 to 100; a score above 80 is most likely real

Predicted targets, score 80 to 90 (113):
- ACOT9 (acyl-CoA thioesterase 9)
- ADAM22 (ADAM metallopeptidase domain 22)
- ADAT1 (adenosine deaminase, tRNA specific 1)
- ADCY1 (adenylate cyclase 1)
- ADGRL3 (adhesion G protein-coupled receptor L3)
- ANTXR1 (ANTXR cell adhesion molecule 1)
- AP2A2 (adaptor related protein complex 2 alpha 2 subunit)
- ARHGAP1 (Rho GTPase activating protein 1)
- ASAP1 (ArfGAP with SH3 domain, ankyrin repeat and PH domain 1)
- BCL7A (BAF chromatin remodeling complex subunit BCL7A)
- BEGAIN (brain enriched guanylate kinase associated)
- BTBD9 (BTB domain containing 9)
- C11orf58 (C11orf58 homolog)
- C2orf49 (C2orf49 homolog)
- C2orf50 (chromosome 2 open reading frame 50)
- CA8 (carbonic anhydrase 8)
- CACNG5 (calcium voltage-gated channel auxiliary subunit gamma 5)
- CALCOCO2 (calcium binding and coiled-coil domain 2)
- CALN1 (calneuron 1)
- CAMK1D (calcium/calmodulin dependent protein kinase ID)
- CCDC6 (coiled-coil domain containing 6)
- CCL31 (C-C motif chemokine ligand 31)
- CCNG2 (cyclin G2)
- CD151 (CD151 molecule)
- CEP41 (centrosomal protein 41)
- CFL2 (cofilin 2)
- CHGA (chromogranin A)
- CLTB (clathrin light chain B)
- CRB2 (crumbs 2, cell polarity complex component)
- CSNK2A2 (casein kinase 2 alpha 2)
- DCLK1 (doublecortin like kinase 1)
- DMRT2 (doublesex and mab-3 related transcription factor 2)
- DUSP7 (dual specificity phosphatase 7)
- EDN3 (endothelin 3)
- EEA1 (early endosome antigen 1)
- ELAVL4 (ELAV like RNA binding protein 4)
- FADD (Fas associated via death domain)
- FADS1 (fatty acid desaturase 1)
- FAM149B1 (family with sequence similarity 149 member B1)
- FAM168B (family with sequence similarity 168 member B)
- FIGN (fidgetin, microtubule severing factor)
- FKBP10 (FK506 binding protein 10)
- FLT4 (fms related tyrosine kinase 4)
- FZD7 (frizzled class receptor 7)
- GALC (galactosylceramidase)
- GATC (glutamyl-tRNA amidotransferase subunit C)
- GLTSCR1L (GLTSCR1 like)
- GPC5 (glypican 5)
- GPR141 (G protein-coupled receptor 141)
- GUCY1A2 (guanylate cyclase 1 soluble subunit alpha 2)
- HSD17B11 (hydroxysteroid 17-beta dehydrogenase 11)
- IDS (iduronate 2-sulfatase)
- JARID2 (jumonji and AT-rich interaction domain containing 2)
- KATNBL1 (katanin regulatory subunit B1 like 1)
- KCNK7 (potassium two pore domain channel subfamily K member 7)
- KCNQ2 (potassium voltage-gated channel subfamily Q member 2)
- KDM1B (lysine demethylase 1B)
- L3MBTL2 (L3MBTL histone methyl-lysine binding protein 2)
- LARGE1 (LARGE xylosyl- and glucuronyltransferase 1)
- LOC422895 (uncharacterized LOC422895)
- LONRF3 (LON peptidase N-terminal domain and ring finger 3)
- LOXL2 (lysyl oxidase like 2)
- LPP (LIM domain containing preferred translocation partner in lipoma)
- LTV1 (LTV1 ribosome biogenesis factor)
- MAPKAPK2 (MAPK activated protein kinase 2)
- MCF2L (MCF.2 cell line derived transforming sequence like)
- MFSD1 (major facilitator superfamily domain containing 1)
- MTF1 (metal regulatory transcription factor 1)
- NCAPH (non-SMC condensin I complex subunit H)
- NEXMIF (neurite extension and migration factor)
- NFAT5 (nuclear factor of activated T-cells 5)
- NFILZ (NFIL3 like basic leucine zipper)
- NMNAT1 (nicotinamide nucleotide adenylyltransferase 1)
- NOC3L (NOC3 like DNA replication regulator)
- NOPCHAP1 (NOP protein chaperone 1)
- NR2C2 (nuclear receptor subfamily 2 group C member 2)
- NSUN3 (NOP2/Sun RNA methyltransferase family member 3)
- NTRK2 (neurotrophic receptor tyrosine kinase 2)
- NUDT1 (nudix hydrolase 1)
- OTX2 (orthodenticle homeobox 2)
- PCSK5 (proprotein convertase subtilisin/kexin type 5)
- PKD1 (polycystin 1, transient receptor potential channel interacting)
- PLEKHD1 (pleckstrin homology and coiled-coil domain containing D1)
- PODXL (podocalyxin like)
- POLR2D (RNA polymerase II subunit D)
- PRKRIP1 (PRKR interacting protein 1 (IL11 inducible))
- PRR5 (proline rich 5)
- PTH (parathyroid hormone)
- PTN (pleiotrophin)
- RAB30 (RAB30, member RAS oncogene family)
- RBM12 (RNA binding motif protein 12)
- RIPK1 (receptor interacting serine/threonine kinase 1)
- SDF2 (stromal cell derived factor 2)
- SELENOO (selenoprotein O)
- SERTAD2 (SERTA domain containing 2)
- SH3D19 (SH3 domain containing 19)
- SIK2 (salt inducible kinase 2)
- SLC22A23 (solute carrier family 22 member 23)
- SPAG9 (sperm associated antigen 9)
- SPRY3 (sprouty RTK signaling antagonist 3)
- STEAP2 (STEAP2 metalloreductase)
- TMEM208 (transmembrane protein 208)
- TROVE2 (TROVE domain family member 2)
- UBE2N (ubiquitin conjugating enzyme E2 N)
- UGDH (UDP-glucose 6-dehydrogenase)
- VEZT (vezatin, adherens junctions transmembrane protein)
- WASL (Wiskott-Aldrich syndrome like)
- WDR33 (WD repeat domain 33)
- WDR89 (WD repeat domain 89)
- WDTC1 (WD and tetratricopeptide repeats 1)
- ZFP2 (ZFP2 zinc finger protein)
- ZFYVE26 (zinc finger FYVE-type containing 26)
- ZNRF2 (zinc and ring finger 2)

Predicted targets, score 90 to 100 (33):
ACPP, AP3B1, ARID2, BCL2L13, BCR, CLCN1, CRLF2, DUT, ERO1B, GAS2, HSPA9, KCNA6, KIF3B, LARP6L, LOC101748065, LOC426615, LOC769755, LYPD1, MECOM, MET, NR0B1, NUP214, PLEKHM3, RNFT2, SET,
SPATS2L, SPIRE1L, STYK1, TIRAP, TJAP1, UNC5D, WNT11, ZNF346

Transcript models since retired from RefSeq, score 80 or more (91):
- XM_015295547
- XM_015290542
- XM_015297983
- XM_015277847
- XM_015296380
- XM_015296394
- XM_015284758
- XM_015281968
- XM_015287498
- XM_015288859
- XM_015277319
- XM_015287791
- XM_015277846
- XM_015295543
- XM_015287788
- XM_015287794
- XM_004937909
- XM_015290866
- XM_425837
- XM_015278680
- XM_015296636
- XM_015297864
- XM_015295548
- XM_004941591
- XM_015294872
- XM_015280834
- XM_015277853
- XM_015290867
- XM_015274645
- XM_425495
- XM_004947100
- XM_015280079
- XM_015302447
- XM_015281190
- XM_015277849
- XM_015291438
- XM_015291440
- XM_015289414
- XM_015289608
- XM_015276666
- XM_015291436
- XM_015296639
- XM_419890
- XM_004947099
- XM_004937554
- XM_015287800
- XM_015286177
- XM_015295542
- XM_015296637
- XM_015278314
- XM_015283778
- XM_004934392
- XM_015280082
- XM_015295540
- XM_004947102
- XM_015286178
- XM_015291439
- XM_015299376
- XM_015277844
- XM_015297072
- XM_015286157
- XM_015277842
- XM_015295544
- XM_015286176
- XM_015283846
- XM_015277854
- XM_015297292
- XM_015296635
- XM_015294293
- XM_004943504
- XM_015294037
- XM_015293332
- XM_015281322
- XM_015286993
- XM_015277850
- XM_015275819
- XM_015287792
- XM_015287240
- XM_015291435
- XM_015295541
- XM_004949251
- XM_423284
- XM_015287238
- XM_015287000
- XM_004937551
- XM_015302242
- XM_015291041
- XM_015298713
- XM_015277848
- XM_015287789
- XM_015277845
